Organism: Homo sapiens
Source: ChEA3 tissue library, osteoblast
Content: genes co-expressed with the factor in samples of this tissue

Co-expressed genes (300):
RP11-710M11.1, TPSG1, SFRP2, CTD-3051L14.13, KRT18P3, PCDHA6, SNX18P4, TFAP2B, RP11-366M4.17, SAP18P2, RASA4CP, NF1P8, PXYLP1, CCDC121, BNIP3P9, SFT2D3, RPS2P7, RP11-419C19.1, RP11-257K9.8, GPR25, MED15P8, IL25, SEPTIN7P3, RP11-346E8.1, RP11-190G13.4,
CRIPTOP2, RP11-347C12.8, TRIM9, GLRA4, RP11-30P6.1, E2F6P4, AP000619.5, INPP5F, KLHL4, TAS2R10, ST6GAL2, CDC27P2, OR5B12, MESTP4, SIX1, RP11-140L24.3, CACNA1H, RPS26P13, PEX12, SH2D1A, RPS4Y2, GS1-304P7.2, PPAN-P2RY11, CEACAM3, RP5-1056L3.3,
ALOX5AP, SOWAHB, RP11-402J6.3, PCDHA3, AC104131.1, RP11-96J15.1, PPP3R2, FABP5P14, RP11-498D10.8, RAB28P5, RP11-250H24.6, RP11-1223D19.5, PRSS35, POGLUT2, COX7A2P1, HERC2P11, ADAD2, AC007312.3, TLL1, YBX3P1, TMEM125, TM2D2, CCDC3, CALY, SGCB,
CDX1, SMIM35, GDF9, CASP12, UBXN4, SYTL5, RP5-891H21.5, EXOC3L2, MTCO1P55, ATP1B1, CLIC4P1, NPY1R, TMEM17, GCNT2P1, ETDB, LAMP3, RP3-497J21.1, RP3-477O4.5, MTERF2, PAX4, PLEKHA1, RP11-216L13.17, TLR9, RP11-288C17.1, RP11-621K7.1,
ASPN, LAMA5, DNM3, KRTAP5-2, OCLM, FOXB2, ATE1OSP, CTD-2544L4.1, GZMM, AL008723.1, TMEM81, CYCSP34, POM121L8P, FAR2P4, AKAP10, TNFRSF18, ADGRL1, KCTD9P2, PDE8B, ITM2B, PCDHB15, WLS, AC073310.4, BBS10, METTL24,
RP11-201K10.3, RP11-481K9.4, HSPA1L, HTRA1, ZDHHC11, GP1BB, EIF1P6, ZFP2, REEP5, DCLRE1CP1, SLC45A1, RP11-9D8.1, AFAP1L2, DPRXP6, FBXO8, NDFIP1, RPS4XP15, AC083862.6, KDM6B, SERPINF2, ZSCAN1, ST3GAL5, FNBP1L, AC010091.1, FHDC1,
RP11-220D10.1, TMEM128, KRABD4, TRIM71, DLX1, PCDHA5, RP11-149F8.3, TIA1, HACD2, THAP2, RP11-439I14.1, MMRN1, PCDHA14, ZSCAN26, IFITM5, AC026348.1, VCPKMT, ATF6, GRB14, TRIM62, ZKSCAN7, AC074141.3, VAMP2, RPL23P2, CMTM3,
PLPP1, OCIAD1, CPE, PPP1R3F, SLC7A4, RP11-213G2.3, TEKTIP1, GOLGA8S, WHR1, VAMP4, LANCL1, SLC9D1, MAP1LC3B, TIAL1, RAB6B, SPINK5, CLDND1, RP11-517P14.7, SLC35A5, RP4-635E18.9, COL4A5, GET1, ZSCAN21, PGRMC2, ARL6,
C2orf66, PCDHA8, NKX6-2, ZNF420, ZNF404, CLSTN2, MTX1LP, HBE1, NDST3, RP11-578F21.10, CICP16, F2RL2, RPS10P28, APBB3, MUC1, SUMO2P6, EIF4A2, RCAN1, IMPG2, CD58, TMEM82, MARCHF6, UNC5CL, HNRNPA1P51, ZBTB46,
ODR4, SRMS, GAS2L2, RP11-889L3.1, GPX8, ATPSCKMT, PLAG1, AC068137.13, GORAB, RP11-561B11.2, KCTD6, IFNAR1, IGFBP7, BCAP29, VSTM2L, RSPH9, SYPL1, ZBTB26, RP11-187C18.4, POLR2MP1, KBTBD7, RNF170, NMBR, BRSK1, DPY19L4,
AF196972.3, SOX18, GABRR2, RP11-395L14.13, RAG2, SCN9A, ACHE, TM2D3, ZNF630, CLUHP4, SINHCAFP1, RPL5P30, RGS11, BMS1P9, RP11-89B16.2, PCDHB2, TAS2R5, ARGLU1, FILIP1L, ZBED8, ZMYND12, PKMP3, SLC35A1, DISP1, PRDM11,
RASSF4, CDSN, DDX59, DMD, AMZ2P1, ACRBP, RP11-429P3.2, AC010900.2, C8G, DCAF8L2, RP11-326C3.4, TRMT13, PRR9, PGBD4P8, TRO, ZNF461, CTXN2, INSIG2, STK25P1, ANKRA2, SAXO4, UBE2H, CHAT, PEX11B, TACSTD2

Transcription factor: ZNF177 (zinc finger protein 177)
